Relations of Homo sapiens MYO1H in curated interaction databases, through Pathway Commons

MYO1H interacts with AURKB (BioGRID) [PMID 31586073]; CIT (BioGRID) [PMID 31586073]; DDX39A (BioGRID) [PMID 32393512]; PRKN (BioGRID) [PMID 35256949].